Organism: Caenorhabditis elegans
Source: Alliance of Genome Resources disease annotations
Evidence codes: IEA electronic annotation

Associated genes (1):
- klp-12 (Kinesin-like protein klp-12): implicated via orthology, IEA based on KIF21A (Hsa)

Disease: congenital fibrosis of the extraocular muscles 1
A congenital fibrosis of the extraocular muscles that is characterized by bilateral blepharoptosis and ophthalmoplegia with the eyes fixed in an infraducted position about 20 to 30 degrees below the horizontal midline and that has material basis in heterozygous mutation in the KIF21A gene on chromosome 12q12.
Identifier: DOID:0081015
Synonyms: CFEOM1; congenital fibrosis of extraocular muscles 1; CONGENITAL FIBROSIS OF EXTRAOCULAR MUSCLES TYPE 1; FEOM1; KIF21A-RELATED CONDITION; KIF21A-RELATED DISORDERS
Parent terms: is a autosomal dominant disease; is a congenital fibrosis of the extraocular muscles; is a Hereditary Eye Diseases
